Set: bisindolylmaleimide
Species: Homo sapiens
Database: Harmonizome dataset CTD Gene-Chemical Interactions
Link: http://ctdbase.org/detail.go?type=chem&acc=C088060
Set type: chemical
Association: gene-chemical associations by manual literature curation
Measurement: association by literature curation

Genes (19):
AKT1, CDKN1A, CYP19A1, EGFR, GAP43, IL6, JUN, MAPK1, MAPK3, NPPA, NTS, PRKCA, PRKCD, PRKCE, RALBP1, SLC19A1, SOD2, TNF, TRPV1
